Gene set: MP_ABNORMAL_SPERMATOCYTE_MORPHOLOGY
Species: Mus musculus
Database: MSigDB 2026.2.Mm, Mammalian Phenotype Ontology
Description: any structural anomaly of male germ cells that through meiosis give rise to spermatids
Exact source: MP:0006379

Members (90):
- Adad2 (adenosine deaminase domain containing 2)
- Agpat1 (1-acylglycerol-3-phosphate O-acyltransferase 1)
- Akap9 (A kinase anchor protein 9)
- Ankrd31 (ankyrin repeat domain 31)
- Asz1 (ankyrin repeat, SAM and basic leucine zipper domain containing 1)
- Atm (ataxia telangiectasia mutated)
- Brdt (bromodomain, testis-specific)
- Brme1 (break repair meiotic recombinase recruitment factor 1)
- Bsg (basigin)
- Ccnb1ip1 (cyclin B1 interacting protein 1)
- Cdkn2a (cyclin dependent kinase inhibitor 2A)
- Cep63 (centrosomal protein 63)
- Clcn2 (chloride channel, voltage-sensitive 2)
- Cntd1 (cyclin N-terminal domain containing 1)
- Csnk2a2 (casein kinase 2, alpha prime polypeptide)
- Cul4a (cullin 4A)
- Dazap1 (DAZ associated protein 1)
- Ddx4 (DEAD box helicase 4)
- Dhh (desert hedgehog)
- Dmc1 (DNA meiotic recombinase 1)
- Dmrtc2 (doublesex and mab-3 related transcription factor like family C2)
- Dnaaf3 (dynein, axonemal assembly factor 3)
- Dnaja1 (DnaJ heat shock protein family (Hsp40) member A1)
- Dnmt3c (DNA methyltransferase 3C)
- Ehd1 (EH-domain containing 1)
- Eif2s3y (eukaryotic translation initiation factor 2, subunit 3, structural gene Y-linked)
- Etv5 (ets variant 5)
- Ewsr1 (Ewing sarcoma breakpoint region 1)
- Fancd2 (Fanconi anemia, complementation group D2)
- Far1 (fatty acyl CoA reductase 1)
- Fkbp6 (FK506 binding protein 6)
- Gja1 (gap junction protein, alpha 1)
- Gkap1 (G kinase anchoring protein 1)
- Gm38999 (predicted gene, 38999)
- Gm61311
- Gmcl1 (germ cell-less, spermatogenesis associated 1)
- Gnrhr (gonadotropin releasing hormone receptor)
- Gorasp2 (golgi reassembly stacking protein 2)
- Gpat2 (glycerol-3-phosphate acyltransferase 2, mitochondrial)
- H3f4 (H3.4 histone, cluster member)
- Hsf2bp (heat shock transcription factor 2 binding protein)
- Hspa4 (heat shock protein family A (Hsp70) member 4)
- Iho1 (interactor of HORMAD1 1)
- Kash5 (KASH domain containing 5)
- Kpna6 (karyopherin subunit alpha 6)
- Lancl1 (LanC (bacterial lantibiotic synthetase component C)-like 1)
- Limk2 (LIM domain kinase 2)
- Lpin1 (lipin 1)
- Mael (maelstrom spermatogenic transposon silencer)
- Map2 (microtubule-associated protein 2)
- Mei4 (meiotic double-stranded break formation protein 4)
- Mov10l1 (Mov10 like RISC complex RNA helicase 1)
- Mybl1 (Myb proto-oncogene like 1)
- Orai1 (ORAI calcium release-activated calcium modulator 1)
- Pafah1b2 (platelet-activating factor acetylhydrolase, isoform 1b, subunit 2)
- Piwil2 (piwi-like RNA-mediated gene silencing 2)
- Piwil4 (piwi-like RNA-mediated gene silencing 4)
- Pld6 (phospholipase D family member 6)
- Plekha1 (pleckstrin homology domain containing A1)
- Psma8 (proteasome subunit alpha 8)
- Psme4 (proteasome (prosome, macropain) activator subunit 4)
- Rad51c (RAD51 paralog C)
- Ranbp9 (RAN binding protein 9)
- Rec114 (REC114 meiotic recombination protein)
- Redic1 (regulator of DNA class I crossover intermediates 1)
- Rnf138 (ring finger protein 138)
- Rnf216 (ring finger protein 216)
- Rnf8 (ring finger protein 8)
- Sgpl1 (sphingosine phosphate lyase 1)
- Sirt1 (sirtuin 1)
- Slc25a31 (solute carrier family 25 (mitochondrial carrier; adenine nucleotide translocator), member 31)
- Sohlh2 (spermatogenesis and oogenesis specific basic helix-loop-helix 2)
- Sox30 (SRY (sex determining region Y)-box 30)
- Spata22 (spermatogenesis associated 22)
- Spdya (speedy/RINGO cell cycle regulator family, member A)
- Sun1 (Sad1 and UNC84 domain containing 1)
- Sycp3 (synaptonemal complex protein 3)
- Tafazzin (tafazzin, phospholipid-lysophospholipid transacylase)
- Tdrd1 (tudor domain containing 1)
- Tdrd5 (tudor domain containing 5)
- Tdrd9 (tudor domain containing 9)
- Terc (telomerase RNA component)
- Tesmin (testis expressed metallothionein like)
- Tex14 (testis expressed gene 14 intercellular bridge forming factor)
- Top6bl (TOP6B like initiator of meiotic double strand breaks)
- Tubb4b (tubulin, beta 4B class IVB)
- Ube2b (ubiquitin-conjugating enzyme E2B)
- Usp1 (ubiquitin specific peptidase 1)
- Zc3hc1 (zinc finger, C3HC type 1)
- Zfp541 (zinc finger protein 541)
